sister chromosome movement towards spindle pole involved in meiotic sister chromatid segregation
Danio rerio, ZFIN single-gene phenotypes, by affected structure or process

The directed movement of sister chromosomes from the center of the spindle towards the spindle poles, mediated by the shortening of microtubules attached to the chromosomes, during meiosis II.

Identifier: GO:0051759
Synonyms: meiosis II, sister chromosome movement towards spindle pole
Parent terms: is a meiotic chromosome movement towards spindle pole; part of meiotic sister chromatid segregation
Aspect: biological process

Genes whose perturbation gives this phenotype (1):
- birc5b (baculoviral IAP repeat containing 5b): (disrupted) birc5b<p1aiue> ZDB-PUB-130605-11
